GO term: tetrahydrofolate interconversion
Species: Xenopus tropicalis
Database: Gene Ontology annotations
Description: The chemical reactions and pathways by which one-carbon (C1) units are transferred between tetrahydrofolate molecules, to synthesize other tetrahydrofolate molecules.
Identifier: GO:0035999
Synonyms: folate cycle; folate transformations
Parent terms: is a one-carbon metabolic process; is a tetrahydrofolate biosynthetic process
Aspect: biological process
Evidence codes: IBA biological aspect of ancestor; IEA electronic annotation

Genes annotated directly (8):
- mthfd1 (methylenetetrahydrofolate dehydrogenase (NADP+ dependent) 1, methenyltetrahydrofolate cyclohydrolase, formyltetrahydrofolate synthetase): acts upstream of or within, IEA | involved in, IBA
- mthfd1l (methylenetetrahydrofolate dehydrogenase (NADP+ dependent) 1 like): acts upstream of or within, IEA
- mthfd2 (methylenetetrahydrofolate dehydrogenase (NADP+ dependent) 2, methenyltetrahydrofolate cyclohydrolase): involved in, IBA
- mthfd2l (methylenetetrahydrofolate dehydrogenase (NADP+ dependent) 2 like): involved in, IBA
- mthfr (methylenetetrahydrofolate reductase (NAD(P)H)): acts upstream of or within, IEA | involved in, IBA
- mthfs (5,10-methenyltetrahydrofolate synthetase (5-formyltetrahydrofolate cyclo-ligase)): involved in, IBA
- shmt1 (serine hydroxymethyltransferase 1 (soluble)): acts upstream of or within, IEA
- shmt2 (serine hydroxymethyltransferase 2 (mitochondrial)): acts upstream of or within, IEA
